Organism: Mus musculus
Source: Alliance of Genome Resources curated wild-type expression
Aspect: anatomical structure

Genes expressed here (268):
- 9630041I06Rik (RIKEN cDNA 9630041I06 gene): (TS23, RNA in situ) PMID:21267068
- A630052C17Rik: (TS23, RNA in situ) PMID:21267068
- Aadacl4fm1: (TS23, RNA in situ) PMID:21267068
- Aatf: (TS23, RNA in situ) PMID:21267068
- Abat: (TS23, RNA in situ) PMID:21267068
- Abtb2: (TS23, RNA in situ) PMID:21267068
- Adarb2: (TS23, RNA in situ) PMID:21267068
- Ajap1: (TS23, RNA in situ) PMID:21267068
- Akr1b8: (TS23, RNA in situ) PMID:21267068
- Alcam: (TS23, RNA in situ) PMID:21267068
- Alk: (TS22, immunohistochemistry) PMID:16458083
- Amy: (TS23, RNA in situ) PMID:21267068
- Anxa2: (TS23, RNA in situ) PMID:21267068
- Arpp21: (TS23, RNA in situ) PMID:21267068
- Arrb1: (TS23, RNA in situ) PMID:21267068
- Arxes1: (TS23, RNA in situ) PMID:21267068
- Asic2: (TS23, RNA in situ) PMID:21267068
- Astn2: (TS23, RNA in situ) PMID:21267068
- Atf6b: (TS23, RNA in situ) PMID:21267068
- Atp1b1: (TS23, RNA in situ) PMID:21267068
- Atp6v1c1: (TS23, RNA in situ) PMID:21267068
- Atp8a2 (ATPase, aminophospholipid transporter-like, class I, type 8A, member 2): (TS23, RNA in situ) PMID:21267068
- Atp8b2: (TS23, RNA in situ) PMID:21267068
- Atxn7: (TS23, RNA in situ) PMID:21267068
- B3galt2: (TS23, RNA in situ) PMID:21267068
- B3gat1: (TS23, RNA in situ) PMID:21267068
- B4galt5: (TS23, RNA in situ) PMID:21267068
- Barhl1: (TS23, RNA in situ) PMID:21267068
- Bicd1: (TS23, RNA in situ) PMID:21267068
- Bmerb1: (TS23, RNA in situ) PMID:21267068
- Brinp3: (TS23, RNA in situ) PMID:21267068
- C1ql3: (TS23, RNA in situ) PMID:21267068
- Cacna2d3 (calcium channel, voltage-dependent, alpha2/delta subunit 3): (TS23, RNA in situ) PMID:21267068
- Cadm2: (TS23, RNA in situ) PMID:21267068
- Camk2d: (TS23, RNA in situ) PMID:21267068
- Cbln2: (TS23, RNA in situ) PMID:21267068
- Ccser1: (TS23, RNA in situ) PMID:21267068
- Cdh13: (TS23, RNA in situ) PMID:21267068
- Cdh8: (TS23, RNA in situ) PMID:21267068
- Cds1: (TS23, RNA in situ) PMID:21267068
- Cend1 (cell cycle exit and neuronal differentiation 1): (TS23, RNA in situ) PMID:21267068
- Cfh: (TS23, RNA in situ) PMID:21267068
- Cflar: (TS23, RNA in situ) PMID:21267068
- Cgref1: (TS23, RNA in situ) PMID:21267068
- Chd5: (TS23, RNA in situ) PMID:21267068
- Chrm2: (TS23, RNA in situ) PMID:21267068
- Clcn1: (TS23, RNA in situ) PMID:21267068
- Clcn2: (TS23, RNA in situ) PMID:21267068
- Clip2: (TS23, RNA in situ) PMID:21267068
- Cntn2: (TS23, RNA in situ) PMID:21267068
- Cobl: (TS23, RNA in situ) PMID:21267068
- Col8a1: (TS23, RNA in situ) PMID:21267068
- Cotl1: (TS23, RNA in situ) PMID:21267068
- Cplx1: (TS23, RNA in situ) PMID:21267068
- Crtac1: (TS23, RNA in situ) PMID:21267068
- Crym: (TS23, RNA in situ) PMID:21267068
- Csmd3: (TS23, RNA in situ) PMID:21267068
- Cxadr: (TS23, RNA in situ) PMID:21267068
- Cyb561: (TS23, RNA in situ) PMID:21267068
- D930028M14Rik: (TS23, RNA in situ) PMID:21267068
- Dab1: (TS23, RNA in situ) PMID:21267068
- Dach1: (TS23, RNA in situ) PMID:21267068
- Dach2: (TS23, RNA in situ) PMID:21267068
- Dact1: (TS23, RNA in situ) PMID:21267068
- Dcc: (TS23, RNA in situ) PMID:21267068
- Dclk1: (TS23, RNA in situ) PMID:21267068
- Dgkb: (TS23, RNA in situ) PMID:21267068
- Dlgap4: (TS23, RNA in situ) PMID:21267068
- Dmbx1: (TS23, RNA in situ) PMID:21267068
- Dner: (TS23, RNA in situ) PMID:21267068
- E130008D07Rik: (TS23, RNA in situ) PMID:21267068
- Ebf3: (TS23, RNA in situ) PMID:21267068
- Edn1: (TS23, RNA in situ) PMID:21267068
- Eif2b1: (TS23, RNA in situ) PMID:21267068
- Elmo1: (TS23, RNA in situ) PMID:21267068
- Eogt: (TS23, RNA in situ) PMID:21267068
- Epb41l4a: (TS23, RNA in situ) PMID:21267068
- Epha7: (TS23, RNA in situ) PMID:21267068
- Esx1: (TS23, RNA in situ) PMID:21267068
- Evx1: (TS23, RNA in situ) PMID:21267068
- Exo1: (TS23, RNA in situ) PMID:21267068
- Fam184b: (TS23, RNA in situ) PMID:21267068
- Fam81a: (TS23, RNA in situ) PMID:21267068
- Fat3 (FAT atypical cadherin 3): (TS23, RNA in situ) PMID:21267068
- Fhod3: (TS23, RNA in situ) PMID:21267068
- Fibcd1 (fibrinogen C domain containing 1): (TS23, RNA in situ) PMID:21267068
- Fry: (TS23, RNA in situ) PMID:21267068
- Gal: (TS23, RNA in situ) PMID:21267068
- Galntl6: (TS23, RNA in situ) PMID:21267068
- Gfra1: (TS23, RNA in situ) PMID:21267068
- Gpc5: (TS23, RNA in situ) PMID:21267068
- Gria1 (glutamate receptor, ionotropic, AMPA1 (alpha 1)): (TS23, RNA in situ) PMID:21267068
- Grin1: (TS23, RNA in situ) PMID:21267068
- Grin2a: (TS23, RNA in situ) PMID:21267068
- Gzmn: (TS23, RNA in situ) PMID:21267068
- Hcfc1r1 (host cell factor C1 regulator 1 (XPO1-dependent)): (TS23, RNA in situ) PMID:21267068
- Hmbox1: (TS23, RNA in situ) PMID:21267068
- Hmgcs2: (TS23, RNA in situ) PMID:21267068
- Hopx: (TS23, RNA in situ) PMID:21267068
- Hoxaas2: (TS23, RNA in situ) PMID:21267068
- Hoxb4: (TS23, RNA in situ) PMID:21267068
- Hoxd3: (TS23, RNA in situ) PMID:21267068
- Hs3st4: (TS23, RNA in situ) PMID:21267068
- Ica1 (islet cell autoantigen 1): (TS23, RNA in situ) PMID:21267068
- Il1rapl1: (TS23, RNA in situ) PMID:21267068
- Ina: (TS23, RNA in situ) PMID:21267068
- Inka2: (TS23, RNA in situ) PMID:21267068
- Ints10: (TS23, RNA in situ) PMID:21267068
- Irx4: (TS23, RNA in situ) PMID:21267068
- Itch: (TS23, RNA in situ) PMID:21267068
- Itga6: (TS23, RNA in situ) PMID:21267068
- Jak1: (TS23, RNA in situ) PMID:21267068
- Kcnd2: (TS23, RNA in situ) PMID:21267068
- Kcnk1: (TS23, RNA in situ) PMID:21267068
- Kctd8: (TS23, RNA in situ) PMID:21267068
- Klhl13: (TS23, RNA in situ) PMID:21267068
- Klhl29 (kelch-like 29): (TS23, RNA in situ) PMID:21267068
- Kndc1: (TS23, RNA in situ) PMID:21267068
- Lamp5: (TS23, RNA in situ) PMID:21267068
- Lpin1: (TS23, RNA in situ) PMID:21267068
- Lrrn3: (TS23, RNA in situ) PMID:21267068
- Lrrtm1: (TS23, RNA in situ) PMID:21267068
- Lrrtm4: (TS23, RNA in situ) PMID:21267068
- Ly6h: (TS23, RNA in situ) PMID:21267068
- Lypd1: (TS23, RNA in situ) PMID:21267068
- Man1a: (TS23, RNA in situ) PMID:21267068
- Map2k4: (TS23, RNA in situ) PMID:21267068
- Mdga1: (TS23, RNA in situ) PMID:21267068
- Mfap3l: (TS23, RNA in situ) PMID:21267068
- Mgll: (TS23, RNA in situ) PMID:21267068
- Mir145a: (TS23, RNA in situ) PMID:21267068
- Mir207: (TS23, RNA in situ) PMID:21267068
- Mir210: (TS23, RNA in situ) PMID:21267068
- Mir296: (TS23, RNA in situ) PMID:21267068
- Mir297-1 (microRNA 297-1): (TS23, RNA in situ) PMID:21267068
- Mir297a-2: (TS23, RNA in situ) PMID:21267068
- Mir297a-3: (TS23, RNA in situ) PMID:21267068
- Mir297a-4: (TS23, RNA in situ) PMID:21267068
- Mir466g: (TS23, RNA in situ) PMID:21267068
- Mir654: (TS23, RNA in situ) PMID:21267068
- Mir665: (TS23, RNA in situ) PMID:21267068
- Mir669a-1: (TS23, RNA in situ) PMID:21267068
- Mir669a-10: (TS23, RNA in situ) PMID:21267068
- Mir669a-11: (TS23, RNA in situ) PMID:21267068
- Mir669a-12: (TS23, RNA in situ) PMID:21267068
- Mir669a-2: (TS23, RNA in situ) PMID:21267068
- Mir669a-3: (TS23, RNA in situ) PMID:21267068
- Mir669a-4: (TS23, RNA in situ) PMID:21267068
- Mir669a-5: (TS23, RNA in situ) PMID:21267068
- Mir669a-6: (TS23, RNA in situ) PMID:21267068
- Mir669a-7: (TS23, RNA in situ) PMID:21267068
- Mir669a-8: (TS23, RNA in situ) PMID:21267068
- Mir669a-9 (microRNA 4669a-9): (TS23, RNA in situ) PMID:21267068
- Mir678: (TS23, RNA in situ) PMID:21267068
- Mmp17: (TS23, RNA in situ) PMID:21267068
- Myo10: (TS23, RNA in situ) PMID:21267068
- Ndrg4: (TS23, RNA in situ) PMID:21267068
- Nell2: (TS23, RNA in situ) PMID:21267068
- Neurod1 (neurogenic differentiation 1): (TS23, RNA in situ) PMID:21267068
- Ngly1: (TS23, RNA in situ) PMID:21267068
- Nkx2-2: (TS23, RNA in situ) PMID:21267068
- Noc3l: (TS23, RNA in situ) PMID:21267068
- Nova2: (TS23, RNA in situ) PMID:21267068
- Nptx1 (neuronal pentraxin 1): (TS23, RNA in situ) PMID:21267068
- Npy: (TS23, RNA in situ) PMID:21267068
- Nrip3: (TS23, RNA in situ) PMID:21267068
- Nrn1: (TS23, RNA in situ) PMID:21267068
- Nrxn3: (TS23, RNA in situ) PMID:21267068
- Ntm: (TS23, RNA in situ) PMID:21267068
- Nwd1 (NACHT and WD repeat domain containing 1): (TS23, RNA in situ) PMID:21267068
- Nwd2: (TS23, RNA in situ) PMID:21267068
- Onecut1: (TS23, RNA in situ) PMID:21267068
- Onecut2: (TS23, RNA in situ) PMID:21267068
- Opcml: (TS23, RNA in situ) PMID:21267068
- Parm1: (TS23, RNA in situ) PMID:21267068
- Pax2: (TS23, RNA in situ) PMID:21267068
- Pcbp3: (TS23, RNA in situ) PMID:21267068
- Pcdh20: (TS23, RNA in situ) PMID:21267068
- Pcdh7: (TS23, RNA in situ) PMID:21267068
- Pcp4: (TS23, RNA in situ) PMID:21267068
- Pde3a: (TS23, RNA in situ) PMID:21267068
- Pex10: (TS23, RNA in situ) PMID:21267068
- Phf24: (TS23, RNA in situ) PMID:21267068
- Phlda1: (TS23, RNA in situ) PMID:21267068
- Pja2: (TS23, RNA in situ) PMID:21267068
- Plcl1: (TS23, RNA in situ) PMID:21267068
- Plk2: (TS23, RNA in situ) PMID:21267068
- Pou3f3: (TS23, RNA in situ) PMID:21267068
- Ppip5k2: (TS23, RNA in situ) PMID:21267068
- Prox1: (TS23, RNA in situ) PMID:21267068
- Psma3: (TS23, RNA in situ) PMID:21267068
- Pvalb (parvalbumin): (TS23, RNA in situ) PMID:21267068
- Rab4a: (TS23, RNA in situ) PMID:21267068
- Rasal2: (TS23, RNA in situ) PMID:21267068
- Ren2: (TS23, RNA in situ) PMID:21267068
- Robo3: (TS23, RNA in situ) PMID:21267068
- Rora (RAR-related orphan receptor alpha): (TS23, RNA in situ) PMID:21267068
- Rprm: (TS23, RNA in situ) PMID:21267068
- Runx1t1: (TS23, RNA in situ) PMID:21267068
- S100a10 (S100 calcium binding protein A10 (calpactin)): (TS23, RNA in situ) PMID:21267068
- Sall3: (TS23, RNA in situ) PMID:21267068
- Samd7: (TS23, RNA in situ) PMID:21267068
- Saraf: (TS23, RNA in situ) PMID:21267068
- Scrn1: (TS23, RNA in situ) PMID:21267068
- Scrt2: (TS23, RNA in situ) PMID:21267068
- Sema6d: (TS23, RNA in situ) PMID:21267068
- Serpine2: (TS23, RNA in situ) PMID:21267068
- Sh3rf2 (SH3 domain containing ring finger 2): (TS23, RNA in situ) PMID:21267068
- Shisa7: (TS23, RNA in situ) PMID:21267068
- Slc12a5: (TS23, RNA in situ) PMID:21267068
- Slc16a14: (TS23, RNA in situ) PMID:21267068
- Slc17a6: (TS23, RNA in situ) PMID:21267068
- Slc1a3: (TS23, RNA in situ) PMID:21267068
- Slc22a8: (TS23, RNA in situ) PMID:21267068
- Slc24a3 (solute carrier family 24 (sodium/potassium/calcium exchanger), member 3): (TS23, RNA in situ) PMID:21267068
- Slc30a3: (TS23, RNA in situ) PMID:21267068
- Slc36a1: (TS23, RNA in situ) PMID:21267068
- Slc3a2: (TS23, RNA in situ) PMID:21267068
- Slc4a3: (TS23, RNA in situ) PMID:21267068
- Slc6a15: (TS23, RNA in situ) PMID:21267068
- Slc6a5: (TS23, RNA in situ) PMID:21267068
- Slc7a1: (TS23, RNA in situ) PMID:21267068
- Slc8a1: (TS23, RNA in situ) PMID:21267068
- Slitrk1: (TS23, RNA in situ) PMID:21267068
- Snhg11: (TS23, RNA in situ) PMID:21267068
- Snurf (SNRPN upstream reading frame): (TS23, RNA in situ) PMID:21267068
- Sorcs1: (TS23, RNA in situ) PMID:21267068
- Sorl1: (TS23, RNA in situ) PMID:21267068
- Sphkap: (TS23, RNA in situ) PMID:21267068
- Stambpl1: (TS23, RNA in situ) PMID:21267068
- Stau2: (TS23, RNA in situ) PMID:21267068
- Stmn3: (TS23, RNA in situ) PMID:21267068
- Stxbp2: (TS23, RNA in situ) PMID:21267068
- Synpr: (TS23, RNA in situ) PMID:21267068
- Syt1: (TS23, RNA in situ) PMID:21267068
- Tafa4: (TS23, RNA in situ) PMID:21267068
- Tcerg1l (transcription elongation regulator 1-like): (TS23, RNA in situ) PMID:21267068
- Tfap2b: (TS23, RNA in situ) PMID:21267068
- Thsd7a (thrombospondin, type I, domain containing 7A): (TS23, RNA in situ) PMID:21267068
- Tlcd3b: (TS23, RNA in situ) PMID:21267068
- Tle4: (TS23, RNA in situ) PMID:21267068
- Tmem145: (TS23, RNA in situ) PMID:21267068
- Tnr: (TS23, RNA in situ) PMID:21267068
- Tpd52: (TS23, RNA in situ) PMID:21267068
- Trank1: (TS23, RNA in situ) PMID:21267068
- Trim9: (TS23, RNA in situ) PMID:21267068
- Trnp1: (TS23, RNA in situ) PMID:21267068
- Tshz1: (TS23, RNA in situ) PMID:21267068
- Tspan7: (TS23, RNA in situ) PMID:21267068
- Ufsp1: (TS23, RNA in situ) PMID:21267068
- Unc5c: (TS23, RNA in situ) PMID:21267068
- Uqcrc1: (TS23, RNA in situ) PMID:21267068
- Utrn (utrophin): (TS23, RNA in situ) PMID:21267068
- Vat1l: (TS23, RNA in situ) PMID:21267068
- Vav3: (TS23, RNA in situ) PMID:21267068
- Vstm2b: (TS23, RNA in situ) PMID:21267068
- Washc5: (TS23, RNA in situ) PMID:21267068
- Wnt5b: (TS23, RNA in situ) PMID:21267068
- Ywhab: (TS23, RNA in situ) PMID:21267068
- Zbtb7c: (TS23, RNA in situ) PMID:21267068
- Zdbf2: (TS23, RNA in situ) PMID:21267068
- Zdhhc24: (TS23, RNA in situ) PMID:21267068
- Zfhx3: (TS23, RNA in situ) PMID:21267068
- Zfp36l1 (zinc finger protein 36, C3H type-like 1): (TS23, RNA in situ) PMID:21267068
- Zfp462: (TS23, RNA in situ) PMID:21267068
- Zfp777: (TS23, RNA in situ) PMID:21267068
- Zic1: (TS23, RNA in situ) PMID:21267068
- Zmat4: (TS23, RNA in situ) PMID:21267068

Structure: medulla oblongata alar plate mantle layer
Identifier: EMAPA:17554
Parent terms: part of medulla oblongata alar plate
